Gene list: response to purine-containing compound (GO:0014074)
Species: Drosophila melanogaster
Database: FlyEnrichr library GO Biological Process 2018
Set type: genes annotated to a Gene Ontology biological process

Genes (14):
Duox, Gr93a, spn-A, Ac78C, SMC5, Jra, SMC6, Cyp6a2, MAGE, Cyp6a8, nbs, Gr66a, tefu, mei-41
